Forkhead box protein M1 (FOXM1)
Therapeutic Target Database, literature-reported target

Gene: FOXM1
Synonyms: Winged-helix factor from INS-1 cells; Winged helix factor from INS-1 cells; WIN; Transcription factor Trident; MPP2; MPM-2 reactive phosphoprotein 2; M-phase phosphoprotein 2; Hepatocyte nuclear factor 3 forkhead homolog 11; HNF-3/fork-head homolog-11; HNF-3/fork-head homolog 11; HFH11; HFH-11; Foxm1b; Foxm1; Forkhead-related protein FKHL16; Forkhead Box (Fox) m1b; FKHL16
Function: Plays a role in the control of cell proliferation. Plays also a role in DNA breaks repair participating in the DNA damage checkpoint response. Transcriptional factor regulating the expression of cell cycle genes essential for DNA replication and mitosis.

Drugs by highest clinical status
Investigative: (D-Arg)(9)-p19(ARF) 26-44 peptide (inhibitor)
